Organism: Dictyostelium discoideum
Source: Gene Ontology annotations
Aspect: molecular function
Evidence codes: IBA biological aspect of ancestor; IDA direct assay; IEA electronic annotation

Genes annotated directly (3):
- rtoA (hypothetical protein): enables, IDA PMID:11719559
- adcB (C2 calcium-dependent membrane targeting domain-containing protein): enables, IDA (part of response to calcium ion) PMID:30209138; IEA
- adcC (C2 calcium-dependent membrane targeting domain-containing protein): enables, IDA (part of response to calcium ion) PMID:30209138; IEA

Genes annotated directly: enables, IBA (5):
DDB_G0290229, pitA, pitB, pitC, pitD

GO term: phosphatidylcholine binding
Binding to a phosphatidylcholine, a glycophospholipid in which a phosphatidyl group is esterified to the hydroxyl group of choline.
Identifier: GO:0031210
Parent terms: is a phospholipid binding; is a cation binding; is a quaternary ammonium group binding
